Organism: Homo sapiens
Source: Enrichr library Rummagene transcription factors
Set type: gene sets mined from supplementary tables of open-access papers
Resource: https://rummagene.com/

Genes (22):
- ZBTB10 (zinc finger and BTB domain containing 10)
- ZFP36L2 (ZFP36 like 2 zinc finger CCCH-type)
- ZMAT3 (zinc finger matrin-type 3)
- VWF (von Willebrand factor)
- ZNF32 (zinc finger protein 32)
- USP48 (ubiquitin specific peptidase 48)
- ZMAT1 (zinc finger matrin-type 1)
- TSPAN18 (tetraspanin 18)
- ZNF467 (zinc finger protein 467)
- ZBTB18 (zinc finger and BTB domain containing 18)
- TTC32 (tetratricopeptide repeat domain 32)
- USP9X (ubiquitin specific peptidase 9 X-linked)
- UBL3 (ubiquitin like 3)
- ZNF438 (zinc finger protein 438)
- YPEL1 (yippee like 1)
- ZBTB16 (zinc finger and BTB domain containing 16)
- WSB1 (WD repeat and SOCS box containing 1)
- ZDHHC21 (zDHHC palmitoyltransferase 21)
- TSPYL5 (TSPY like 5)
- VASH1 (vasohibin 1)
- WWP1 (WW domain containing E3 ubiquitin protein ligase 1)
- ZNF706 (zinc finger protein 706)

Gene list: PMC6291168-pgen.1007826.s016.xlsx-Sheet1-TSHZ1 TSHZ1
Study: PMC6291168
